circadian sleep/wake cycle, sleep
Sus scrofa, Gene Ontology annotations

The part of the circadian sleep/wake cycle where the organism is asleep.

Identifier: GO:0050802
Parent terms: is a circadian sleep/wake cycle process; is a sleep
Aspect: biological process
Evidence codes: IEA electronic annotation; ISS sequence or structural similarity

Genes annotated directly (1):
- PLN (phospholamban): involved in, ISS; IEA
